protein kinase A binding
Sus scrofa, Gene Ontology annotations

Binding to a protein kinase A.

Identifier: GO:0051018
Synonyms: PKA binding
Parent terms: is a protein binding
Child terms with annotated genes: protein kinase A catalytic subunit binding (10); protein kinase A regulatory subunit binding (22)
Aspect: molecular function
Evidence codes: IBA biological aspect of ancestor; IEA electronic annotation

Genes annotated directly (1):
- AKAP11 (A-kinase anchoring protein 11): enables, IBA

Genes annotated directly: enables, IBA; IEA (4):
- AKAP4 (A-kinase anchoring protein 4)
- SPHKAP (SPHK1 interactor, AKAP domain containing)
- GSKIP (GSK3B interacting protein)
- AKAP17A (A-kinase anchoring protein 17A)

Genes annotated directly: enables, IEA (13):
- AKAIN1 (A-kinase anchor inhibitor 1)
- AKAP10 (A-kinase anchoring protein 10)
- AKAP12 (A-kinase anchoring protein 12)
- AKAP6 (A-kinase anchoring protein 6)
- AKAP7 (A-kinase anchoring protein 7)
- CRYBG3 (crystallin beta-gamma domain containing 3)
- DACT1 (dishevelled binding antagonist of beta catenin 1)
- DACT3 (dishevelled binding antagonist of beta catenin 3)
- EZR (ezrin)
- LRRK2 (leucine rich repeat kinase 2)
- MYRIP (myosin VIIA and Rab interacting protein)
- RARA (retinoic acid receptor alpha)
- WASF2 (WASP family member 2)

Further genes annotated to more specific terms (24):
ACBD3, AKAP1, AKAP14, AKAP5, AKAP8, AKAP8L, AKAP9, ARFGEF1, ARFGEF2, C2orf88, GSK3A, KCNQ1, LOC110256054, PRKAR1A, PRKAR1B, PRKAR2A, PRKAR2B, PRRC1, RYR2, SMO, SOX9, SPATC1L, WASF1, WASF3
